cyclin-dependent protein serine/threonine kinase inhibitor activity
Rattus norvegicus, Gene Ontology annotations

Binds to and stops, prevents or reduces the activity of a cyclin-dependent protein serine/threonine kinase.

Identifier: GO:0004861
Synonyms: cyclin dependent protein kinase inhibitor activity
Parent terms: is a cyclin-dependent protein serine/threonine kinase regulator activity; is a protein serine/threonine kinase inhibitor activity
Aspect: molecular function
Evidence codes: IBA biological aspect of ancestor; IEA electronic annotation; ISO sequence orthology; ISS sequence or structural similarity; TAS traceable author statement

Genes annotated directly (7):
- Cdkn2b (cyclin-dependent kinase inhibitor 2B): enables, IBA; ISO
- Hexim1 (HEXIM P-TEFb complex subunit 1): enables, IEA; ISS; IBA; ISO
- Cdkn2d (cyclin dependent kinase inhibitor 2D): enables, IBA; IEA; ISO
- Cdkn2c (cyclin-dependent kinase inhibitor 2C): enables, TAS PMID:11969268; IEA; ISO
- Cdkn2a (cyclin-dependent kinase inhibitor 2A): enables, ISO
- Cdkn1b (cyclin-dependent kinase inhibitor 1B): enables, IEA; IBA; ISO
- Ankrd42 (ankyrin repeat domain 42): enables, IBA

Genes annotated directly: enables, IEA; ISO (6):
Casp3 Cdkn1a Cdkn1c Hexim2 Inca1 Kat2b
